Disease: asphyxiating thoracic dystrophy 2
Species: Homo sapiens
Database: Alliance of Genome Resources disease annotations
Description: An asphyxiating thoracic dystrophy that has material basis in homozygous mutation in the IFT80 gene on chromosome 3q25.
Identifier: DOID:0110086
Synonyms: ATD2; short-rib thoracic dysplasia 2 with or without polydactyly; SRTD2
Parent terms: is a asphyxiating thoracic dystrophy; is a autosomal recessive disease
Evidence codes: IAGP association of genotype and phenotype; IEA electronic annotation

Associated genes (1):
- IFT80 (intraflagellar transport 80): implicated, IAGP | implicated via orthology, IEA based on Ift80 (Mmu), ift80 (Dre)
